# rostral

Organism: Homo sapiens
Source: Harmonizome dataset GeneRIF Biological Term Annotations
Set type: biological term
Association: gene-biological term associations from literature-supported statements describing functions of genes
Measurement: association by literature curation

Genes (14):
- C1QBP (complement C1q binding protein)
- LHX9 (LIM homeobox 9)
- SNCA (synuclein alpha)
- MDGA2 (MAM domain containing glycosylphosphatidylinositol anchor 2)
- AGT (angiotensinogen)
- BRCA1 (BRCA1 DNA repair associated)
- APP (amyloid beta precursor protein)
- KISS1 (KiSS-1 metastasis suppressor)
- CASP3 (caspase 3)
- LEPR (leptin receptor)
- MAOA (monoamine oxidase A)
- ACE2 (angiotensin converting enzyme 2)
- PSEN1 (presenilin 1)
- GFAP (glial fibrillary acidic protein)
